Organism: Homo sapiens
Source: Harmonizome dataset GO Biological Process Annotations 2023
Set type: biological process
Association: gene-biological process associations from curated gene annotations
Measurement: association by literature curation

Genes (10):
CASP8 RIPK1 SLC25A4 ARHGEF2 BIRC2 YBX3 PELI1 FZD9 ADPRS BIRC3

Set: negative regulation of necroptotic process
Any process that decreases the rate, frequency or extent of a necroptotic process, a necrotic cell death process that results from the activation of endogenous cellular processes, such as signaling involving death domain receptors or Toll-like receptors. (Gene Ontology, GO_0060546)
Link: http://amigo.geneontology.org/amigo/term/GO_0060546
